Compound: PD230335
Species: Homo sapiens
Database: Probes & Drugs

Targets (5):
- CYP1A2 (cytochrome P450 family 1 subfamily A member 2): biochemical pActivity 5.6
- CYP2C19 (cytochrome P450 family 2 subfamily C member 19): biochemical pActivity 5.35
- CYP2C9 (cytochrome P450 family 2 subfamily C member 9): biochemical pActivity 5.4
- CYP3A4 (cytochrome P450 family 3 subfamily A member 4): biochemical pActivity 4.65
- FTL (ferritin light chain): biochemical pActivity 4.5
